regulation of transcription, DNA-templated (GO:0006355)
Saccharomyces cerevisiae, YeastEnrichr library GO Biological Process 2018

Set type: genes annotated to a Gene Ontology biological process

Genes (66):
ACE2 ARG5 ASM4 CAF16 CDC28 CHA4 CRT10 CTI6 DEP1 EAF3 EAF7 EPL1 FCP1 GIM5 GTS1 HIR2 HMT1 HPC2 HSF1 HTZ1 HXK2 HYM1 KTI12 MAL13 MED4
MED6 MED7 MED8 MET30 MET31 MHR1 NGG1 NHP6A NHP6B NOT5 NUP145 NUP84 NUP85 PAF1 PHO85 POP2 RFX1 RGR1 RQT4 RSC3 RSC8 RSC9 SAP30 SAS2 SAS3
SNF4 SNF5 SNT1 SOH1 SPP1 SSN2 STB1 STH1 STP1 SUS1 SWP82 TFA1 TFB3 VHR2 YAP3 YRM1
